AFF1 human tf ARCHS4 coexpression
Homo sapiens, Enrichr library ARCHS4 TFs Coexp

Set type: genes whose expression correlates most with the named gene across public RNA-seq samples
Resource: http://amp.pharm.mssm.edu/archs4

Genes (299):
ABHD2, ACACA, ACIN1, ACP3, ACSS1, ADAR, AHNAK, AKAP13, AMBRA1, ANKHD1-EIF4EBP3, ANKRD17, AP000769.1, APOL6, AR, ARFGEF1, ARFGEF2, ARFGEF3, ARHGAP10, ARHGAP6, ARHGEF12, ARID1A, ASH1L, ASXL1, ASXL2, ATG2A,
ATG2B, ATM, ATP11A, ATP11B, ATP2A2, ATP2C1, ATP8A1, ATXN1L, ATXN2L, ATXN7, BAZ2A, BCAM, BCL2, BCOR, BIRC6, BIVM-ERCC5, BLTP1, BLTP2, BMP2K, C1orf116, CACNA1B, CAST, CASZ1, CDK12, CDK13,
CFLAR, CHD2, CHD6, CHD8, CNOT1, COBLL1, CREB3L2, CREBBP, CRYBG1, CTDSP2, CTNND1, DDI2, DDX17, DENND11, DENND4C, DIAPH1, DICER1, DIDO1, DMXL1, DNAH1, DNAH5, DNAJC13, DOCK2, DOCK8, DOCK9,
DOP1B, DYRK1A, ECPAS, EFCAB14, EHBP1L1, ELK4, EMB, EP300, ERAP1, ERBIN, ERGIC1, ESYT2, FAM120A, FHIP1A, FKBP5, FLI1, FLNB, FOSL2, FOXA1, FOXN3, FOXO4, FYCO1, GAB2, GBF1, GOLGB1,
GRK2, HCFC1, HECTD1, HECTD4, HELZ, HERC1, HIPK1, HIVEP2, HNRNPUL1, HTT, HUWE1, IGF2R, IHH, IQGAP1, ITGA4, ITPR2, ITSN2, KAT6A, KDM1B, KDM2A, KDM3B, KDM5C, KDM7A, KHNYN, KIAA1217,
KIAA1671, KIF13A, KIF13B, KLF13, KLF3, KLK2, KMT2A, KMT2B, KMT2C, KMT2D, LARP1, LENG8, LIMD1, LMTK2, LNPEP, LRBA, LRRFIP1, LY75, MACF1, MAML1, MAML3, MAP3K1, MARF1, MARK2, MBNL1,
MCL1, MCM3AP, MCTP2, MED12, MED13, MED13L, MEF2D, MIA3, MKI67, MKNK2, MLLT6, MLXIP, MTMR3, MTOR, MYCBP2, MYO18A, MYO9B, MYSM1, NCKAP1L, NCOA2, NCOR2, NFAT5, NIPBL, NKX3-1, NR2C2,
NR3C1, NR3C2, NSD1, NUFIP2, NUMA1, NUP153, NUP210, OGT, OTUD4, PARP14, PARP4, PCF11, PCNT, PCNX1, PCNX3, PDS5A, PHF12, PHF3, PICALM, PIKFYVE, POM121, PPTC7, PRPF8, PRR12, PRR14L,
PRRC2A, PRRC2B, PRUNE2, PSME4, PTBP3, PTK2B, PTPRJ, RAI1, RALGAPA2, RALGAPB, RANBP2, RAPGEF1, RASSF3, RBM33, RERE, RNF169, RP11-438J1.1, RP11-488L18.4, RP5-1022E24.6, RPRD2, RREB1, RUNX1, SCAF8, SEC16A, SETD1B,
SETD5, SETX, SF1, SH3RF1, SIPA1L3, SLC12A6, SLK, SMARCA2, SMCR8, SMG1, SMG1P1, SNX1, SON, SOS2, SP1, SP3, SPEN, SPG11, SPTBN1, SPTBN2, SRCAP, SRRM2, SSH2, STRN, SUPT6H,
SYNE3, SYTL2, SYVN1, TAB3, TACC1, TAF1, TBC1D2B, TBC1D9B, TBX3, TCF20, TDRD1, TEP1, TET3, TGOLN2, TLN1, TNKS2, TNS1, TRANK1, TRAPPC10, TRGV9, TRIB1, TRIP12, TRRAP, UBR4, UBR5,
UPF1, USP19, USP24, USP34, UTRN, VPS13A, VPS13B, VPS13C, VPS13D, WASH5P, WDFY3, WDR26, WNK1, XPO7, YBX3, ZBED6, ZCCHC2, ZFP91, ZNF385B, ZNF407, ZNF592, ZNF609, ZSWIM8, ZZEF1
